Organism: Drosophila melanogaster
Source: Alliance of Genome Resources disease annotations
Evidence codes: IEA electronic annotation

Associated genes (6):
- CG14507 (uncharacterized protein): implicated via orthology, IEA based on PLA2G2A (Hsa)
- CG7497 (uncharacterized protein): marker via orthology, IEA based on Ptger2 (Rno)
- p53 (p53): implicated via orthology, IEA based on Trp63 (Mmu)
- Tehao (tehao): marker via orthology, IEA based on TLR2 (Hsa)
- Tl (Toll): marker via orthology, IEA based on TLR2 (Hsa)
- Toll-9 (Toll-9): marker via orthology, IEA based on TLR2 (Hsa)

Further genes annotated to more specific terms (1):
- Gnf1 (Germ line transcription factor 1)

Disease: gastroesophageal reflux disease
Retrograde flow of gastric juice (GASTRIC ACID) and/or duodenal contents (BILE ACIDS; PANCREATIC JUICE) into the distal ESOPHAGUS, commonly due to incompetence of the LOWER ESOPHAGEAL SPHINCTER.
Identifier: DOID:8534
Synonyms: acid reflux; Esophageal Reflux; gastresophageal reflux; Gastric Acid Reflux; Gastric Acid Reflux Disease; Gastro Esophageal Reflux
Parent terms: is a dyskinesia of esophagus
Child terms with annotated genes: cerebellar ataxia, neuropathy, and vestibular areflexia syndrome (1)
